Organism: Gallus gallus
Source: miRDB v6.0
Method: targets predicted by MirTarget, scored from 50 to 100; a score above 80 is most likely real

Predicted targets, score 80 to 90 (121):
- ADAM10 (ADAM metallopeptidase domain 10)
- ADIPOR2 (adiponectin receptor 2)
- AKAP11 (A-kinase anchoring protein 11)
- ANAPC10 (anaphase promoting complex subunit 10)
- ARHGEF3 (Rho guanine nucleotide exchange factor 3)
- BTAF1 (B-TFIID TATA-box binding protein associated factor 1)
- CA10 (carbonic anhydrase 10)
- CA7 (carbonic anhydrase 7)
- CALCR (calcitonin receptor)
- CAMSAP1 (calmodulin regulated spectrin associated protein 1)
- CAMSAP2 (calmodulin regulated spectrin associated protein family member 2)
- CBP8D2B (corneous beta protein family 8 subfamily D member 2B)
- CBS (cystathionine beta-synthase)
- CD7 (CD7 molecule)
- CDH11 (cadherin 11)
- CGGBP1 (CGG triplet repeat binding protein 1)
- CHPT1 (choline phosphotransferase 1)
- CHSY3 (chondroitin sulfate synthase 3)
- CIPC (CLOCK interacting pacemaker)
- CREG2 (cellular repressor of E1A stimulated genes 2)
- CTNND2 (catenin delta 2)
- CYSLTR1 (cysteinyl leukotriene receptor 1)
- DHRS12 (dehydrogenase/reductase 12)
- DISP3 (dispatched RND transporter family member 3)
- DNER (delta/notch like EGF repeat containing)
- E4F1 (E4F transcription factor 1)
- EPHA3 (EPH receptor A3)
- ERC1 (ELKS/RAB6-interacting/CAST family member 1)
- FAM151BL (family with sequence similarity 151 member B)
- FBLN5 (fibulin 5)
- FOXN2 (forkhead box N2)
- FSBP (fibrinogen silencer binding protein)
- FUT9 (fucosyltransferase 9)
- GINM1 (glycoprotein integral membrane 1)
- GJB6 (gap junction protein beta 6)
- GLMN (glomulin, FKBP associated protein)
- GPR12 (G protein-coupled receptor 12)
- HAUS6 (HAUS augmin like complex subunit 6)
- HBP1 (HMG-box transcription factor 1)
- IFNGR1 (interferon gamma receptor 1)
- IL7 (interleukin 7)
- INPP4A (inositol polyphosphate-4-phosphatase type I A)
- ITPK1 (inositol-tetrakisphosphate 1-kinase)
- JADE2 (jade family PHD finger 2)
- KCNA6 (potassium voltage-gated channel subfamily A member 6)
- KHDRBS1 (KH RNA binding domain containing, signal transduction associated 1)
- KIAA1143 (KIAA1143)
- KLF12 (Kruppel-like factor 12)
- LDB2 (LIM domain binding 2)
- LMCD1 (LIM and cysteine rich domains 1)
- LOC426355 (t-SNARE domain-containing protein 1-like)
- LONRF3 (LON peptidase N-terminal domain and ring finger 3)
- LRATD1 (LRAT domain containing 1)
- LRRTM3 (leucine rich repeat transmembrane neuronal 3)
- LSM14A (LSM14A, mRNA processing body assembly factor)
- MKL2 (MKL1/myocardin like 2)
- MLLT3 (MLLT3, super elongation complex subunit)
- MTDH (metadherin)
- NAF1 (nuclear assembly factor 1 ribonucleoprotein)
- NAPG (NSF attachment protein gamma)
- NEXMIF (neurite extension and migration factor)
- NHS (NHS actin remodeling regulator)
- NMT2 (N-myristoyltransferase 2)
- NR4A3 (nuclear receptor subfamily 4 group A member 3)
- NRBF2 (nuclear receptor binding factor 2)
- NRP1 (neuropilin 1)
- NWD2 (NACHT and WD repeat domain containing 2)
- ONECUT2 (one cut homeobox 2)
- PAG1 (phosphoprotein membrane anchor with glycosphingolipid microdomains 1)
- PANK1 (pantothenate kinase 1)
- PAPD7 (poly(A) RNA polymerase D7, non-canonical)
- PDE5A (phosphodiesterase 5A)
- PDE8B (phosphodiesterase 8B)
- PELI3 (pellino E3 ubiquitin protein ligase family member 3)
- PIK3CD (phosphatidylinositol-4,5-bisphosphate 3-kinase catalytic subunit delta)
- PLEKHA3 (pleckstrin homology domain containing A3)
- PTBP3 (polypyrimidine tract binding protein 3)
- RAB3C (RAB3C, member RAS oncogene family)
- RAP2A (RAP2A, member of RAS oncogene family)
- RBMS1 (RNA binding motif single stranded interacting protein 1)
- RHOV (ras homolog family member V)
- RIC1 (RIC1 homolog, RAB6A GEF complex partner 1)
- RLF (rearranged L-myc fusion)
- RMDN1 (regulator of microtubule dynamics 1)
- RNF180 (ring finger protein 180)
- RSL24D1 (ribosomal L24 domain containing 1)
- SCYL2 (SCY1 like pseudokinase 2)
- SGMS1 (sphingomyelin synthase 1)
- SHMT1 (serine hydroxymethyltransferase 1)
- SLC33A1 (solute carrier family 33 member 1)
- SLC35F1 (solute carrier family 35 member F1)
- SLC37A3 (solute carrier family 37 member 3)
- SLC38A2 (solute carrier family 38 member 2)
- SLC4A4 (solute carrier family 4 member 4)
- SLX4IP (SLX4 interacting protein)
- SNAP91 (synaptosome associated protein 91)
- SNX25 (sorting nexin 25)
- SPECC1 (sperm antigen with calponin homology and coiled-coil domains 1)
- SPOCK3 (SPARC/osteonectin, cwcv and kazal like domains proteoglycan 3)
- STON2 (stonin 2)
- TAB3 (TGF-beta activated kinase 1/MAP3K7 binding protein 3)
- TAFA2 (TAFA chemokine like family member 2)
- TATDN3 (TatD DNase domain containing 3)
- TIAL1 (TIA1 cytotoxic granule associated RNA binding protein like 1)
- TMEM128 (transmembrane protein 128)
- TOX (thymocyte selection associated high mobility group box)
- TRAPPC10 (trafficking protein particle complex 10)
- TTLL7 (tubulin tyrosine ligase like 7)
- TUBGCP3 (tubulin gamma complex associated protein 3)
- TXLNB (taxilin beta)
- UBXN10 (UBX domain protein 10)
- UBXN2B (UBX domain protein 2B)
- URI1 (URI1 prefoldin like chaperone)
- USP41 (ubiquitin specific peptidase 41)
- VSTM2A (V-set and transmembrane domain containing 2A)
- WDFY3 (WD repeat and FYVE domain containing 3)
- WDR53 (WD repeat domain 53)
- WWP1 (WW domain containing E3 ubiquitin protein ligase 1)
- YTHDF3 (YTH N6-methyladenosine RNA binding protein 3)
- ZBTB20 (zinc finger and BTB domain containing 20)
- ZEB1 (zinc finger E-box binding homeobox 1)

Predicted targets, score 90 to 100 (50):
ACSL4, ADAMTS5, ASMTL, BDP1, BEND4, CACNA1C, CAPS2, CAPSL, CCSER1, CEP128, CEP97, CLPTM1L, CNOT6, CRBN, DRCC1, ELF1, ELF2, EPHA6, FBXW11, FCHO2, FLRT3, GPR63, GTF2A1, KIF18A, KLHL1,
LGALSL, LRRC2, MFAP3, PCNP, PGPEP1, PITPNM3, PKNOX1, PPM1A, RAN, RASA2, RNASEH2B, RORA, SLC1A2, SNTG1, SNX16, TBC1D8, THUMPD2, TMEM130, TP53INP2, TRHDE, TTLL1, WDR26, WDR43, XRN1, ZC3H15

Transcript models since retired from RefSeq, score 80 or more (179):
XM_015278888, XM_015281176, XM_015280140, XM_015282141, XM_015286008, XM_015286793, XM_015276148, XM_015296409, XM_015276629, XM_015282815, XM_015286977, XM_015295979, XM_004941237, XM_015290690, XM_015284651, XM_015284645, XM_015282854, XM_004941933, XM_015285558, XM_015289626, XM_015284661, XM_015277514, XM_015300914, XM_015284649, XM_004946817,
XM_015286657, XM_015282794, XM_015284551, XM_015279986, XM_015285733, XM_015286168, XM_015284642, XM_015280096, XM_015276409, XM_004938021, XM_015286758, XM_015299362, XM_015286786, XM_015290878, XM_004941236, XM_015285681, XM_015288097, XM_015296946, XM_015294906, XM_015286598, XM_015284654, XM_015277293, XM_015284643, XM_015286558, XM_004938488,
XM_015284660, XM_015278050, XM_015284653, XM_015278277, XM_015282285, XM_015286581, XM_015278610, XM_015284639, XM_015284658, XM_004938480, XM_015289896, XM_004938482, XM_015282814, XM_015287200, XM_015297304, XM_015287275, XM_015290881, XM_015302302, XM_015278889, XM_004939934, XM_015295973, XM_015284656, XM_015294274, XM_015278278, XM_015286633,
XM_015278073, XM_015277773, XM_015276562, XM_015278051, XM_015297545, XM_015285434, XM_015287202, XM_015276143, XM_004946810, XM_004946457, XM_015295976, XM_015283922, XM_003641409, XM_015287276, XM_015286498, XM_015290354, XM_015293204, XM_415100, XM_015286547, XM_015289895, XM_015274672, XM_015284647, XM_015276141, XM_015276144, XM_015286976,
XM_015297597, XM_015302242, XM_015281459, XM_015284650, XM_015286578, XM_015276406, XM_015284640, XM_015282279, XM_015285679, XM_004945071, XM_015294271, XM_015282793, XM_015286485, XM_004941238, XM_015287281, XM_015287932, XM_015276407, XM_015284659, XM_015286652, XM_015284534, XM_015276699, XM_015286507, XM_015286607, XM_015278612, XM_015276140,
XM_015276149, XM_015285474, XM_004937931, XM_015285732, XM_015286167, XM_015284641, XM_015286800, XM_015284655, XM_015297802, XM_015289894, XM_004938489, XM_015300937, XM_015286510, XM_015286441, XM_015297543, XM_004941932, XM_015285532, XM_015284550, XM_015276408, XM_015291310, XM_015288709, XM_004941239, XM_015295982, XM_015282284, XM_015287280,
XM_015278887, XM_015278614, XM_015284652, XM_015293595, XM_015286464, XM_015284644, XM_015287278, XM_015286473, XM_015296408, XM_015287207, XM_015276139, XM_004946815, XM_015290375, XM_015294276, XM_015294275, XM_004938271, XM_015277780, XM_423809, XM_015285680, XM_015279789, XM_015297546, XM_015276145, XM_003641410, XM_004939933, XM_015294907,
XM_015276702, XM_420631, XM_015286584, XM_015276405

microRNA: gga-miR-12222-3p
